# Atrn

Organism: Mus musculus
Source: miEAA, miRTarBase mature

microRNAs (16):
- mmu-miR-3473d
- mmu-miR-136-5p
- mmu-miR-149-5p
- mmu-miR-301b-3p
- mmu-miR-139-5p
- mmu-miR-1960
- mmu-miR-297a-5p
- mmu-miR-302c-3p
- mmu-miR-674-5p
- mmu-miR-3473c
- mmu-miR-582-5p
- mmu-miR-375-3p
- mmu-miR-324-3p
- mmu-miR-494-3p
- mmu-miR-223-3p
- mmu-miR-15a-5p
